Gene set: LU99 LUNG
Species: Homo sapiens
Database: Enrichr library Cancer Cell Line Encyclopedia
Set type: genes highly expressed in a cancer cell line relative to other lines
Resource: https://portals.broadinstitute.org/ccle/home

Genes (80):
FAM162B, SDCCAG8, KRT23, KRT222, TUBGCP2, BDNF-AS, LINC00189, EIF2B1, ZNF662, TRIML2, SH3BP5L, CFAP251, LRRC39, CFAP299, DHX37, PEAR1, VPS33A, MTG1, TCF21, GNGT2, DNAAF11, RPP30, ADAMTS6, NLRP6, GABRA5,
LOC730755, PRPF18, ANAPC5, VSTM1, FMN1, UBR4, RASSF8, ZCCHC8, ESM1, WDR87, CCDC152, DDIT4L, SNRNP35, SPRING1, C12orf43, SUSD5, MPHOSPH9, KRTAP4-9, BNIP1, TIE1, RAB35, OSCAR, DIABLO, DDX55, CDC123,
ZNF853, LETM2, PSMD9, NETO1, MLXIP, YWHAH-AS1, SCARF1, DEFB121, MOK, BCCIP, PLA2G4C, LOC643201, DENR, TMEM67, LOC100506691, CATSPER1, LOC100505797, KRT34, KRTAP4-8, AKR1E2, PICSAR, RSRC2, FGF5, RND2, ABI3,
TCTN2, NR1I3, RPRML, RNF34, LRRC7
